Relations of Homo sapiens CGRRF1 in MSigDB transcription factor motif sets, through Pathway Commons

CGRRF1 has its expression controlled by LEF1; SMAD3.